myotonia fluctuans
Homo sapiens, GenCC gene-disease validity submissions

Identifier: MONDO:0020481

Genes (1):
- SCN4A (sodium voltage-gated channel alpha subunit 4): supportive (autosomal dominant, Orphanet) PMID:7980103 PMID:8308722
